Organism: Homo sapiens
Source: Enrichr library NCI-60 Cancer Cell Lines
Set type: genes highly expressed in a cancer cell line relative to other lines
Resource: http://biogps.org/downloads/

Genes (230):
EPAS1 LAMA4 ASAP3 SUSD6 MAN1B1 ARHGEF10 HIF1A LUM LRP12 NXPH3 MEGF9 TTLL5 BICD2 PPIC FERMT2 EXT2 THBS3 COL6A1 ZHX3 LMF1 TRAPPC10 PLOD2 SPARC VSTM4 KRT16
BGN DIPK1A BACE2 FBN1 ACAN MOK YIPF2 MGAT1 ADAMTS5 THBS1 SPEG SPOCK1 SLC35E1 SLC11A1 ATP8B2 SLC16A2 C1GALT1C1 CH25H PDE4DIP DSE ITGA5 PRUNE2 ELL2 KCTD9 GNA12
FKBP14 NT5DC2 CLIC4 NACC2 ACTA2 MAGEH1 SOS2 ADAMTS2 SLC4A7 DIXDC1 P3H1 ARMCX2 HRH1 MOG NKX2-1 IGFBP5 CREB3L1 SEPTIN8 COL5A1 CUL4B HIP1 POFUT2 LAMC1 ZER1 PMP22
CALU CNN1 PKNOX2 LOC100287552 ACTG2 CRYAB CPNE6 DNAJB5 MOSPD2 NMRK1 CRYBB2 BRINP1 ASPH WNT5B MPZ RECK SLC6A6 EDIL3 SEC23A AK1 MMP14 LAMB2 PPFIA4 TMEM45A DSCC1
PTPN12 ENPP1 CCL8 EFEMP1 HIVEP2 BICD1 BABAM2 VKORC1 FLOT1 CSF1 PLXNA3 HTRA1 MYLK PAM LOX CCN2 ENPP2 PFKL RARB COL8A1 COL14A1 KCNB1 TMEM47 CHRDL1 TNC
GOLGA2 SOD2 LOXL2 OR1F1 TGFBI RAB6A IL17B FLRT2 CA9 SLC5A3 LOXL1 COL6A2 SH3BGRL GLS MYL10 NKX2-2 FSTL1 FKBP10 LBP A2M ADAM12 SRPX2 CPM TLN1 ENG
RC3H2 FGFR2 MAGED1 PLOD1 STK17A PDZRN3 CDH11 NRG1 TBC1D13 EHD2 NPR3 MYL9 SIGLEC7 AFF4 ECM2 APP SMARCA2 TP53I11 H6PD CALD1 COL8A2 MYH9 QKI C1R PAX6
ANGPT1 FHL1 GJC2 BMP1 FLNA EMC1 P4HA1 U2AF2 CLCA2 SULF1 HSPG2 PDPN LPP GPR161 PRR16 TAGLN IGFBP3 OLFML2B CHI3L1 TRAPPC9 PDLIM5 KDELR2 NLGN4X RPS6KA2 ABL1
WDR4 COL1A1 SH3GLB1 KCNK2 LRP1 CADM3 PRELP MYBPC3 NREP COL1A2 RRBP1 FGF1 PLPPR2 BCL3 VEGFA CLN5 LARGE1 RCAN1 DCAF10 TBC1D9B B4GALT7 PDGFRB COL3A1 P2RY6 TBC1D8B
VCAN TTC3 TCEA2 PDLIM7 FAM114A1

Gene set: SNB75
